# sulfurtransferase activity (GO:0016783)

Organism: Mus musculus
Source: miEAA, GO Annotations indirect mature

microRNAs (2):
mmu-miR-1938 mmu-miR-1953
